# systemic juvenile rheumatoid arthritis

Organism: Rattus norvegicus
Source: Alliance of Genome Resources disease annotations
Evidence codes: IEA electronic annotation

A rheumatoid arthritis that involves an autoimmune disease onset in children under 16 which attacks the healthy cells and tissue of located in joint.

Associated genes (30):
- Ptpn22 (protein tyrosine phosphatase, non-receptor type 22): implicated via orthology, IEA based on PTPN22 (Hsa)
- Slc26a2 (solute carrier family 26 member 2): implicated via orthology, IEA based on SLC26A2 (Hsa)
- RT1-B (RT1 class II, locus B): implicated via orthology, IEA based on HLA-DQB1 (Hsa)
- Crp (C-reactive protein): marker via orthology, IEA based on CRP (Hsa)
- Sh2d2a (SH2 domain containing 2A): implicated via orthology, IEA based on SH2D2A (Hsa)
- Selp (selectin P): marker via orthology, IEA based on SELP (Hsa)
- Hfe (homeostatic iron regulator): implicated via orthology, IEA based on HFE (Hsa)
- Mifl4 (macrophage migration inhibitory factor like 4): implicated via orthology, IEA based on MIF (Hsa)
- RT1-Db1 (RT1 class II, locus Db1): implicated via orthology, IEA based on HLA-DRB1 (Hsa)
- Mbl2 (mannose binding lectin 2): marker via orthology, IEA based on MBL2 (Hsa)
- Gstt1 (glutathione S-transferase theta 1): implicated via orthology, IEA based on GSTT1 (Hsa)
- Lacc1 (laccase domain containing 1): implicated via orthology, IEA based on LACC1 (Hsa)
- Mif-ps1 (macrophage migration inhibitory factor, pseudogene 1): implicated via orthology, IEA based on MIF (Hsa)
- RT1-Ba (RT1 class II, locus Ba): marker via orthology, IEA based on HLA-DQA1 (Hsa)
- RT1-Db2 (RT1 class II, locus Db2): implicated via orthology, IEA based on HLA-DRB1 (Hsa)
- LOC120102174 (macrophage migration inhibitory factor-like): implicated via orthology, IEA based on MIF (Hsa)
- Slc11a1 (solute carrier family 11 member 1): implicated via orthology, IEA based on SLC11A1 (Hsa)
- Ciita (class II, major histocompatibility complex, transactivator): implicated via orthology, IEA based on CIITA (Hsa)
- Il6 (interleukin 6): marker via orthology, IEA based on IL6 (Hsa) | implicated via orthology, IEA based on IL6 (Hsa)
- Mifl2 (macrophage migration inhibitory factor like 2): implicated via orthology, IEA based on MIF (Hsa)
- Mifl3 (macrophage migration inhibitory factor like 3): implicated via orthology, IEA based on MIF (Hsa)
- Il2 (interleukin 2): marker via orthology, IEA based on IL2 (Hsa)
- Hspd1 (heat shock protein family D (Hsp60) member 1): marker via orthology, IEA based on HSPD1 (Hsa)
- Il6r (interleukin 6 receptor): implicated via orthology, IEA based on IL6R (Hsa)
- Thbd (thrombomodulin): marker via orthology, IEA based on THBD (Hsa)
- Hspd1l1 (heat shock protein family D (Hsp60) member 1 like 1): marker via orthology, IEA based on HSPD1 (Hsa)
- Mif (macrophage migration inhibitory factor): implicated via orthology, IEA based on MIF (Hsa)
- RT1-Bb (RT1 class II, locus Bb): implicated via orthology, IEA based on HLA-DQB1 (Hsa)
- Ccr5 (C-C motif chemokine receptor 5): implicated via orthology, IEA based on CCR5 (Hsa)
- Il1a (interleukin 1 alpha): implicated via orthology, IEA based on IL1A (Hsa)

Identifier: DOID:676
Synonyms: juvenile arthritis; JUVENILE ARTHRITIS DUE TO DEFECT IN LACC1; Juvenile-Onset Still's Disease; Juvenile Onset Still Disease; juvenile rheumatoid arthritis; Still's disease
Parent terms: is a rheumatoid arthritis
